Organism: Gallus gallus
Source: Gene Ontology annotations
Aspect: molecular function
Evidence codes: IBA biological aspect of ancestor; IEA electronic annotation

Genes annotated directly (1):
- UGP2 (UDP-glucose pyrophosphorylase 2): enables, IEA; IBA

GO term: UTP:glucose-1-phosphate uridylyltransferase activity
Catalysis of the reaction: alpha-D-glucose 1-phosphate + UTP = diphosphate + UDP-D-glucose.
Identifier: GO:0003983
Parent terms: is a UTP-monosaccharide-1-phosphate uridylyltransferase activity
